protein retention in ER lumen
Dictyostelium discoideum, Gene Ontology annotations

The retention in the endoplasmic reticulum (ER) lumen of soluble resident proteins. Sorting receptors retrieve proteins with ER localization signals, such as KDEL and HDEL sequences or some transmembrane domains, that have escaped to the cis-Golgi network and return them to the ER. Abnormally folded proteins and unassembled subunits are also selectively retained in the ER.

Identifier: GO:0006621
Parent terms: is a maintenance of protein localization in endoplasmic reticulum
Aspect: biological process
Evidence codes: IBA biological aspect of ancestor; IEA electronic annotation

Genes annotated directly (3):
- rer1 (hypothetical protein): involved in, IBA
- kdelr (ER lumen protein retaining receptor): involved in, IEA; IBA
- DDB_G0275851 (OS-9-related protein): involved in, IBA
